GO term: ciliary shaft
Species: Rattus norvegicus
Database: Gene Ontology annotations
Description: The mid part of a cilium between the ciliary base and ciliary tip that extends into the extracellular space.
Identifier: GO:0097544
Synonyms: cilial shaft; cilium shaft; flagellar shaft; flagellum shaft
Parent terms: is a cellular anatomical structure; part of cilium
Aspect: cellular component
Evidence codes: ISO sequence orthology

Genes annotated directly (3):
- Arl13b (ARF like GTPase 13B): is active in, ISO
- Exoc2 (exocyst complex component 2): is active in, ISO
- Exoc4 (exocyst complex component 4): is active in, ISO
